Organism: Homo sapiens
Source: GeneSigDB
Tissue: Breast
Study organism: Human
Platform: affy_U133A
Source paper: PMID 17885619, Table4a1

Genes (26):
MAPT, MYB, NEK2, TFF3, SERPINA3, CDK1, AGR2, TOP2A, CCNB1, SLC19A2, PCLAF, DTL, STC2, HMGB2, MELK, IRS1, TFF1, ZWINT, CYP2B6, CKS2, NUSAP1, SLC39A6, TPBG, CENPU, RRM2,
PHLDA2

Signature: Breast_Miller07_27genes
Table 4 - Genes showed greatest magnitude of changes; Down-regulated
